# peptidyl-arginine 3-dioxygenase activity

Organism: Bos taurus
Source: Gene Ontology annotations
Aspect: molecular function
Evidence codes: IBA biological aspect of ancestor; IEA electronic annotation; ISS sequence or structural similarity

Catalyzes the reaction: 2-oxoglutarate + [protein]-L-arginine + O2 = [protein]-(3R)-3-hydroxy-L-arginine + CO2 + succinate.

Genes annotated directly (1):
- KDM8 (lysine demethylase 8): enables, IEA; ISS; IBA

Identifier: GO:0106157
Synonyms: L-arginine 3-hydroxylase activity
Parent terms: is a 2-oxoglutarate-dependent dioxygenase activity; is a catalytic activity, acting on a protein
